oral submucous fibrosis
Rattus norvegicus, Alliance of Genome Resources disease annotations

A mouth disease that is characterized by juxta-epithelial inflammatory reaction and progressive fibrosis of the submucosal tissues.

Identifier: DOID:5773
Synonyms: Oral cavity Submucous Fibrosis; oral submucosal fibrosis; oral submucosal fibrosis, including of tongue; Oral Submucous Fibroses
Parent terms: is a mouth disease
Evidence codes: IEA electronic annotation

Associated genes (8):
- Cyp3a2 (cytochrome P450, family 3, subfamily a, polypeptide 2): marker via orthology, IEA based on CYP3A5 (Hsa)
- Cyp3a23-3a1 (cytochrome P450, family 3, subfamily a, polypeptide 23-polypeptide 1): marker via orthology, IEA based on CYP3A5 (Hsa)
- Cyp3a9 (cytochrome P450, family 3, subfamily a, polypeptide 9): marker via orthology, IEA based on CYP3A5 (Hsa)
- Gstm1 (glutathione S-transferase mu 1): implicated via orthology, IEA based on GSTM1 (Hsa)
- Gstm2 (glutathione S-transferase mu 2): implicated via orthology, IEA based on GSTM1 (Hsa)
- Gstt1 (glutathione S-transferase theta 1): implicated via orthology, IEA based on GSTT1 (Hsa)
- Tgfb1 (transforming growth factor, beta 1): marker via orthology, IEA based on TGFB1 (Hsa)
- Tp53 (tumor protein p53): marker via orthology, IEA based on TP53 (Hsa)
